Organism: Homo sapiens
Source: DisGeNET, all sources
Class: Disease or Syndrome

Score 0.3 or more (2):
KCNJ2 KCNJ5

Score 0.1 to 0.3 (1):
COL4A5

Score below 0.1, mostly text-mined (20):
- COL4A4 (collagen type IV alpha 4 chain)
- COL4A3 (collagen type IV alpha 3 chain)
- KCNH2 (potassium voltage-gated channel subfamily H member 2)
- KCNE1 (potassium voltage-gated channel subfamily E regulatory subunit 1)
- KCNQ1 (potassium voltage-gated channel subfamily Q member 1)
- RYR2 (ryanodine receptor 2)
- SCN5A (sodium voltage-gated channel alpha subunit 5)
- KCNE2 (potassium voltage-gated channel subfamily E regulatory subunit 2)
- ANK2 (ankyrin 2)
- APOE (apolipoprotein E)
- CACNA1C (calcium voltage-gated channel subunit alpha1 C)
- CACNA1S (calcium voltage-gated channel subunit alpha1 S)
- CLCN1 (chloride voltage-gated channel 1)
- KCNJ12 (potassium inwardly rectifying channel subfamily J member 12)
- MTHFR (methylenetetrahydrofolate reductase)
- MYH9 (myosin heavy chain 9)
- PIP (prolactin induced protein)
- PON1 (paraoxonase 1)
- PRKAR1A (protein kinase cAMP-dependent type I regulatory subunit alpha)
- NR4A3 (nuclear receptor subfamily 4 group A member 3)

Disease: Andersen Syndrome
UMLS: C1563715
